Organism: Rattus norvegicus
Source: Alliance of Genome Resources disease annotations
Evidence codes: IEA electronic annotation

Associated genes (1):
- Trappc11 (trafficking protein particle complex subunit 11): implicated via orthology, IEA based on TRAPPC11 (Hsa), trappc11 (Dre)

Disease: autosomal recessive limb-girdle muscular dystrophy type 2S
An autosomal recessive limb-girdle muscular dystrophy that has material basis in homozygous mutation in the TRAPPC11 gene on chromosome 4q35.
Identifier: DOID:0110287
Synonyms: AUTOSOMAL RECESSIVE LIMB-GIRDLE MUSCULAR DYSTROPHY TYPE R18; LGMD2S; LGMDR18; limb-girdle muscular dystrophy, autosomal recessive 18; limb-girdle muscular dystrophy, type 2S; TRAPPC11-RELATED CONDITION
Parent terms: is a autosomal recessive limb-girdle muscular dystrophy
